Organism: Homo sapiens
Source: Harmonizome dataset HPO Gene-Disease Associations
Set type: phenotype
Association: gene-phenotype associations by mapping disease genes to disease phenotypes
Measurement: association by data aggregation

Genes (78):
AP1S2, ARID1A, ARID1B, ASXL1, ATP6V0A2, ATXN1, ATXN2, ATXN3, B3GALNT2, B3GNT1, B4GALT1, B9D1, B9D2, BUB1, BUB1B, BUB3, CASK, CC2D2A, CCDC22, CDKN1C, CEP290, CEP57, CHD7, COL4A1, CRPPA,
DHCR7, DOK7, EBP, EVC, EVC2, FKRP, FKTN, FLVCR2, FTO, GLI3, GPC3, GPC4, H19, HRAS, HYLS1, KCNQ1OT1, KIF7, KRAS, LAMA1, LARGE1, MKS1, NPHP3, NRAS, NSD1, OFD1,
PHGDH, PIEZO2, PLG, POMGNT1, POMGNT2, POMK, POMT1, POMT2, PSAT1, RAPSN, RPGRIP1, RPGRIP1L, RXYLT1, SEMA3E, SMARCA4, SMARCB1, SMARCE1, SOX11, TBC1D24, TCTN2, TMEM138, TMEM216, TMEM231, TMEM237, TMEM67,
WASHC5, WDPCP, ZNF592

Gene set: dilated fourth ventricle
An abnormal dilatation of the fourth cerebral ventricle. (Human Phenotype Ontology, HP_0002198)
Link: http://compbio.charite.de/hpoweb/showterm?id=HP:0002198
